# tRNA (guanine(26)-N2)-dimethyltransferase activity

Organism: Arabidopsis thaliana
Source: Gene Ontology annotations
Aspect: molecular function
Evidence codes: EXP inferred from experiment; IEA electronic annotation

Catalysis of the reaction:guanosine(26) in tRNA + 2 S-adenosyl-L-methionine = 2 H+ + N(2)-dimethylguanosine(26) in tRNA + 2 S-adenosyl-L-homocysteine.

Genes annotated directly (3):
- AT5G15810 (tRNA (guanine(26)-N(2))-dimethyltransferase): enables, EXP PMID:33253256; IEA
- AT3G56330 (N2,N2-dimethylguanosine tRNA methyltransferase): enables, IEA
- AT3G02320 (N2,N2-dimethylguanosine tRNA methyltransferase): enables, EXP PMID:33253256; IEA

Identifier: GO:0160104
Synonyms: tRNA (guanine(26)-N(2))-dimethyltransferase activity; tRNA (guanosine(26)-N(2))-dimethyltransferase activity; tRNA (m(2)2G26)dimethyltransferase
Parent terms: is a N-methyltransferase activity; is a tRNA (guanine) methyltransferase activity
